Gene list: Hyperinsulinism due to glutamodehydrogenase deficiency
Species: Homo sapiens
Database: Enrichr library Rare Diseases AutoRIF Gene Lists
Set type: genes associated with a disease
Resource: https://amp.pharm.mssm.edu/geneshot/

Genes (120):
CA2, ANGPTL4, SLC2A2, VIT, PGC, RETN, GHRH, IL6, IL18, ADIPOQ, ATM, CREB1, PNPLA2, POMC, CCL2, IGF1, PDX1, PPARGC1A, SREBF1, DGAT1, NOS3, ADAM17, STAT3, IGHD, LOX,
MC4R, CASP3, IGF1R, GIP, IL10, SLC2A4, ICAM1, APOE, AQP7, TYR, RBP4, ABCC8, MAK, GLUD1, C3, HADH, RHO, NOX4, GSK3B, MIF, VDR, LDLR, MAPK8, LPL, IKBKB,
BAD, CYP19A1, CAD, HBA1, NLRP3, DPP4, FGF21, MTOR, IL17C, CETP, DBP, PTH, APOB, SCD, CCR2, ANG, TLR2, PTPN1, TTPA, INSR, NPY, CIDEC, UCP2, PTEN, AKT2,
IAPP, PI3, IGFBP3, AGRP, AKT1, TG, HP, CCK, GHR, TGFB1, TSC1, CD36, CD68, GCK, HNF4A, TLR4, ADIPOR1, CD4, SRC, SIRT1, LEPR, IRS2, CD40, LCAT, ABCA1,
UCP1, SOCS3, IRS1, REN, LEP, PPARG, HEBP1, DDIT3, CRP, SHBG, TNF, JAK2, HNF1A, FAS, INS, MLXIPL, ADIPOR2, NFE2L2, SLC2A1, NOS2
